Regulator: mmu-miR-490-3p
Species: Mus musculus
Database: RegNetwork

Targets (280):
1700016H13Rik 1700019A02Rik 1700102P08Rik Abcc4 Acer3 Adcyap1r1 Adgrg6 Adipor2 Afg3l1 Ahctf1 Alkbh5 Ankrd52 Ap1s1 Api5 Arf6 Arhgap33 Arid4a Arid5a Arrb1 Asic2 Aspa Atp1a3 AU022751 Avl9 Axl
B3gat2 Bach2 BC003331 BC067074 Bcl2l10 Bcl3 Brpf3 Btaf1 Cab39 Cabp1 Cacna1h Calb2 Camta1 Cap1 Ccdc25 Cd164 Cd63 Cdk8 Cdkn1c Cenpb Cenpt Cenpv Chd4 Cldn11 Clmn
Cnot6l Col23a1 Colec10 Cpd Csn2 Csnk1g3 Ddx17 Ddx49 Dexi Dgkg Diablo Dipk2a Dlc1 Dmwd Dolpp1 Eda Eeig1 Elf5 Ell3 Emcn Enox1 Erc2 Erp29 Etf1 Etv1
Fam131b Fam3c Fam76a Fbxl19 Fbxl6 Fcrl2 Fkbp4 Fndc8 Gal3st3 Galnt14 Gbf1 Ggt7 Gjc1 Gm6498 Gmfb Gnb2 Gpr137 Gramd2b Greb1l Gtf2e1 Gtf2i H2az2 Hapstr1 Harbi1 Hdac11
Hdac7 Hgf Hic2 Hmga2 Hmgn5 Hnrnpa1 Hnrnpa2b1 Hoxd4 Hspg2 Igf2bp1 Ipo9 Isx Jade2 Kansl3 Kcnq1 Kdm7a Klf17 Kmt2c Kpnb1 Krt36 Krt80 Ldlr Leng1 Lmbrd1 Lmcd1
Lsm3 Lsm6 Man2a1 Map3k10 Mapre2 Maz Mblac2 Mecp2 Mettl14 Mif4gd Mix23 Mon1a Morc3 Ms4a13 Myo5b Myrfl Myzap Naga Neurog2 Nf1 Npm1 Nr2c2 Nrip3 Nrxn1 Nufip2
Oma1 Oprk1 Oxr1 Papola Pappa Paqr7 Paxip1 Pbx1 Pcbp1 Pcbp2 Pgbd5 Pi4k2a Plpp2 Pm20d1 Pold4 Popdc2 Ppme1 Ppp1r10 Ppp1r13b Ppp1r8 Ppp4r2 Ppp6r3 Pradc1 Prkar2b Prlr
Prmt8 Prr3 Psmd10 Psme3 Ptgr3 Ptpn12 Ptprj Pttg1 Qtman Rab14 Raet1d Rap1gap2 Rasa2 Rasal2 Rasgef1a Rbm12 Rbm14 Rbpj Rfx3 Rhebl1 Rnf138 Rnf222 Rorc Rrm2b Rwdd2a
Rxrb Scn4b Sema4c Septin6 Setbp1 Sgpp1 Shkbp1 Slain2 Slc1a3 Slc22a1 Slc25a17 Slc25a44 Slc2a4 Slc33a1 Slc35a4 Slc39a14 Slc39a5 Slc49a4 Slc68a2 Slc6a6 Sln Smap1 Smarcd1 Smg1 Smurf1
Snn Snx22 Sox13 Sp5 Spats2l Ssr3 St8sia5 Stag2 Stard10 Stat2 Stk32b Stmn4 Strn Stx1a Taf5 Tcf7l2 Tet3 Tex2 Tgfbr1 Thap11 Tlk2 Tmcc1 Tmed2 Tmem253 Tmem38a
Tmem50b Tmod2 Tmtc1 Tnks2 Tnpo2 Tnrc18 Tpm1 Tpst2 Traf3ip3 Trerf1 Trim3 Trip12 Tspan11 Tufm Ube2n Ube2ql1 Ubfd1 Uqcrfs1 Uvssa Vps13d Wdr89 Wtap Xpnpep1 Yeats4 Ywhae
Zc3h6 Zc3h7a Zfhx3 Zfp395 Zswim3
